# mRNA processing WP142

Organism: Drosophila melanogaster
Source: FlyEnrichr library WikiPathways 2018
Set type: genes taking part in a curated pathway

Genes (25):
Prp6, SmD1, Prp16, snf, Cpsf100, Sf3b1, Pabp2, Prp3, SmD2, Rbp1, Sf3b5, Sf3b3, rdx, Sf3b2, Phf5a, Hrb87F, SNRPG, Srp54, su(f), CG10418, cbc, sbr, CG6695, Caper, U2A
